Organism: Danio rerio
Source: ZFIN single-gene phenotypes, by affected structure or process
Aspect: biological process

Genes whose perturbation gives this phenotype (2):
- cdh1 (cadherin 1, type 1, E-cadherin (epithelial)): (disrupted) WT + MO3-cdh1 ZDB-PUB-120106-13
- ovol1a (ovo-like zinc finger 1a): (disrupted) WT + MO2-ovol1a ZDB-PUB-100518-8

Further genes annotated to more specific terms (1):
rnf121

Phenotype: protein localization to plasma membrane
A process in which a protein is transported to, or maintained in, a specific location in the plasma membrane.
Identifier: GO:0072659
Parent terms: is a protein localization to membrane; is a protein localization to cell periphery
Child terms with annotated genes: Golgi to plasma membrane protein transport (1)
